Organism: Homo sapiens
Source: miEAA, NPInter mature

microRNAs (29):
hsa-miR-106b-3p, hsa-miR-1228-3p, hsa-miR-1278, hsa-miR-1285-3p, hsa-miR-137-3p, hsa-miR-183-3p, hsa-miR-205-3p, hsa-miR-216b-5p, hsa-miR-25-3p, hsa-miR-32-3p, hsa-miR-329-3p, hsa-miR-34a-3p, hsa-miR-34c-3p, hsa-miR-362-3p, hsa-miR-363-3p, hsa-miR-367-3p, hsa-miR-4285, hsa-miR-4458, hsa-miR-449a, hsa-miR-449b-3p, hsa-miR-4500, hsa-miR-507, hsa-miR-557, hsa-miR-612, hsa-miR-622,
hsa-miR-744-3p, hsa-miR-92a-1-5p, hsa-miR-92b-3p, hsa-miR-98-5p

microRNA set: PDSS1
